Organism: Homo sapiens
Source: Harmonizome dataset TISSUES Text-mining Tissue Protein Expression Evidence Scores
Set type: tissue
Association: protein-tissue associations from automated text-mining of biomedical literature
Measurement: association by text-mining

Genes (2392):
RHO OPN4 RPE65 RCVRN ABCA4 RBP3 CRX SAG GRK1 RLBP1 NRL GUCY2D NR2E3 VSX2 VEGFA RPGR PAX6 AANAT CNTF GUCA1B CRB1 POU4F2 ATOH7 GLUL PDE6B
BEST1 PRPH2 BDNF CNGA3 POU4F1 GUCY2C NPR1 AIPL1 RS1 FGF2 RDH5 CALB1 CNGB3 ELOVL4 GFAP CASP3 PDC RPGRIP1 TH RDH8 PRPF31 GJD2 PRCD RGR ROM1
GNAT1 GNAT2 MYO7A NDP CHAT CALB2 AKR1B1 GUCA1A GRM6 ASMT TULP1 LRAT OTX2 MERTK CFH CACNA1F RDH12 NOTCH1 GUCA2A KCNJ10 PVALB DNTT PDE6C ARR3 TECTA
NYX ATXN7 CERKL TYR HEYL IMPG1 THY1 TRPM1 SIX3 EFHD1 PDE6G PDE6A CEP290 EFNA2 RGS9BP VSX1 CALM1 FGF1 CALM2 CALM3 FN1 SLC1A3 AKT1 GLB1 VAX2
GRIA4 CDH2 NES PITPNM1 NGF SYP KCNV2 ISL1 OCLN TJP1 MNX1 CDHR1 MATN3 UNC119 SLC1A7 SLC24A1 NGB CRY2 MITF IMPG2 SOD2 CHM FOS AQP4 NTF4
MYOC CRYAA NXNL1 CRY1 BSN CRYGS TAC1 SST CNGB1 TSPO BAX SACS NEUROD1 FLT1 IGF1 FOXN4 OPN1MW MFRP JUN USH2A INS GDNF ICAM1 DNAH8 TGFB2
ALB OPN1MW2 CABP4 ADCYAP1 SHH TGFB1 FAM161A PCNA OAT PAX2 OPN1SW TIMP3 GAD2 HIF1A RP1L1 OPTC PALS1 PDGFB PRPF3 EFNA5 CLRN1 GNB5 OPTN ACHE USH1C
RRH CRYGD CA2 RB1 SLC16A8 GDF5 EGFLAM RGS11 AIF1 EFEMP1 PLIN2 CCL2 TYRP1 ANGPT2 EFNB2 EPHA3 ADCY2 DECR1 NEUROD4 OPA1 CTSD TIMELESS CDH23 ENO2 CRB2
TNF WHRN NGFR HTRA1 PCDH15 MMP2 STAT3 BBS4 PRPF8 AIFM1 SLC17A7 NTF3 GUCY2F EPHB1 SIX6 CRYAB OPN5 DAG1 IL1B POU4F3 HMOX1 GJC1 FZD4 EDA GAP43
RP2 NPS SLC6A1 LCA5 NPY RBP1 CAT PTF1A CX3CR1 IKBKG RHOD PRPF4 CAST GRIA1 VAX1 MMP9 PITPNM2 TAP1 GPR179 VIP CLOCK HSPA4 OPN1LW ABCC6 PDE6H
RHAG CTBP2 ANGPT1 SMARCA2 BCL2L1 GPHN ZBED4 NXNL2 NTN1 GNA15 SUCLG2 LHX2 SRC ARL3 ANXA5 GNA11 FGFR1 ABAT ARRB1 EYS MAP2 CETN1 IMPDH1 NOS3 INSR
CRYBB2 PDE5A CCN2 PCARE MLXIPL RGS7 MGAM BMP8B TXN CLUL1 COL18A1 ASCL1 RD3 DSCAM CHRNA4 CD44 PLAT EPHB2 CYP4V2 DLL4 NRP1 PROX1 MAP1B PER2 DMD
DES CARD17P CES1 POC1B RORB SDF4 CRYBA1 LIN7C CASP9 KIF3A EDN2 PSIP1 SLC1A2 SEMA3A CCNDBP1 GABBR1 MAPT GJA1 AGAP2 EDN1 RAB8A FTL ISL2 ATP8A2 CDH4
RGS9 GPX1 CHPF SLC16A3 TTR FTH1 PARP1 DTNA EIF2AK3 NTS ZIC2 MYO3A FASLG BBS1 CCDC66 USH1G PDGFRB SOX2 KDR CFB BARHL2 SERPINF1 NPHP4 CLDN19 BMP4
NCAN OLFM3 CREB1 IL6 GPX4 ALPP TBX5 RBFOX3 ADCY1 ACTG1 HBA1 EFNB1 HBA2 P2RX7 ALPG FIZ1 ALPL TP53 GPX5 MTOR ACTB SLC1A6 ROBO2 PNMA2 NUMBL
WNT2B MAP4 CLDN5 KIF3C RET OPA3 FUT4 NEUROG2 TSPAN12 THBS1 EPHB3 HCN1 OCM2 SEBOX CABP1 CCDC126 SLC1A5 SYN1 OCM EPOR HEY2 MAF CP MARS1 GRIK1
OTX1 CFAP418 CYCS BCHE KCNJ12 LGALS4 GLRA3 CD68 SUCNR1 LAMB2 RTN4 BEST2 GPR143 TSHZ2 CNR1 GAPDH DDIT3 CD4 COA8 GRM7 CASP8 GABRR1 NCAM1 CHML IFT20
CCND1 PNMT NEFH RGPD3 RELN STX1A RTN4R PGF TMEM126A EPHA5 CERK VWF RDH10 TNC DHDDS RBPMS SIGMAR1 TPH1 GCG MAPK8 ARL2 GRIN2A DNM2 CNTFR TF
KIF3B MBP GNB3 CNTLN CDH6 H3-3B H3-3A HEPH E2F3 DLL1 SLC17A8 H3-7 TYRO3 PCDH11Y CLN3 ATF6 EPO APAF1 FGFR2 VHL NT5E TIMP1 RIPK1 SDR9C7 PTCH1
PCDH11X NFE2L2 TUB ACP3 BSG RAX TMCO1 DNAAF10 SIRT1 RIMS1 NRCAM SRBD1 IFT57 GAD1 NEFM SNCG GRM4 CABP5 RANBP2 STX3 KRT18 CNTN2 LGTN ATF3 MYO3B
RAC3 FRY RAC1 IQCB1 CDK5 CSAD NME3 NME4 KIF14 PDE6D RICTOR ACE ADCY8 SCN8A SNAP25 PRNP DGKQ GSTA4 DOCK3 MOG EPHA6 RAB27A OLFM1 EYA2 KIF17
CLN6 RBPJ ITGAM GJA8 MSN SLC6A6 MAG ENO1 LRIT3 SLC17A6 GSTA1 APOE PPT1 MPP4 CYP26C1 MAK XBP1 PYGM CDH5 PER1 CELSR3 GABRR2 SEMA3E ADORA1 GSTA3
GRIN2B MIP TXNIP C3 VEGFB HSP90AA1 GSTA2 NOTCH4 NOTCH3 SCARB1 GNAZ EZR KLF10 CASP2 DDB1 CRYBB1 AXL FOXG1 RP1 CNGA1 LRP5 PTGS2 CXCL12 NOG PTPN11
GRM2 HMCN1 NMNAT1 NCALD B3GAT1 NME7 DRD4 RGS6 GNGT2 FZD1 PRDX6 TAMALIN MREG ARRB2 NME2 FRMD7 CCR2 PRPF6 STK38L GUK1 RALA WDR36 DRD2 SLC38A5 CCDC28B
DTHD1 PYGB RTBDN RAB11FIP4 PYGL TFAP2D EIF4G2 VLDLR RAX2 GRM1 CAV1 TNFRSF1A TXN2 CCM2 BHLHE22 GRB14 BHLHE23 MECOM OCA2 CTSS ATF4 IFT88 PROM1 HSPA8 ATG5
GRIA2 LINGO1 GUSB KEAP1 TFRC ALDH1A2 TFAM FGF8 CSN1S1 RXRG APP BEST4 MYO5A PDCL DKK1 SERPINA4 NDUFA12 MLPH DNAJB12 CDKN1C CRB3 B4GALNT1 PTPRZ1 SV2B CXCL8
IGFBP3 PER3 GLOD4 ATP6AP2 SOCS3 GJB6 CLDN1 TRH CYP26A1 PANX1 MCM8 MARCHF7 ELANE CLDN7 RNASEH2A EGR1 EPHA4 ANK1 IFT140 NRTN AADAT DKK3 VCAM1 ROBO1 STRA6
DHX30 OLFML2B SBSPON GPNMB FOXD2 LINC00575 RBP4 BBS5 SLC2A1 MAPK3 CNNM4 NEO1 ADGRV1 BMP7 CD59 SIAH2 JAK2 PRKN EGFR LAMA3 PKD2L1 PARD3 CYP1B1 SYNPR RAP2A
ARL6 KLHL7 PATJ REEP6 SMAD2 AGTR1 GLB1L3 TUBA1A RHD ENTPD5 SLITRK6 PLA2G1B SDCCAG8 MYO6 NOS1 CHRDL1 CETN3 MPDZ SYT1 FOXE3 PLEKHB1 HSPA1A TRPC1 KYAT1 GPR75
RDX SNTB1 NUB1 POU6F2 CCK GSR GLB1L2 GJA9 S100B PPEF2 FEM1C TNR PDGFRA RBMS1 TIMP2 FZD5 BACE1 SFRP2 DDC SLC8A1 SRR AOC2 PDGFC PTX4 NPPA
EDNRA C9orf40 CARNMT1 GRAMD2B KCNJ14 HK1 CD34 NME6 CEP68 GPR158 TTC8 NRN1 ADAMTSL4 DCTN1 SNX11 NPPC PCDH19 DICER1 VASH1 ADAM9 CPLX3 SLC5A12 CDC42 CTNND1 TRIM37
VSNL1 DAO PLG GSK3B VEGFC MSTO1 KCNJ13 BBS2 TLR4 MFN2 AQP1 PLCB2 PTPRD ALDH1A3 SIAH1 GAS6 NR2E1 PTPN12 HADHA RAI14 SEMA4A TOPORS CA4 GRIN2D MAP3K5
LHX3 ODR4 TFAP2A CDKN2A NPAS2 PLXNA4 VCL SRPX2 SPATA7 MBTPS1 PSMC6 SLC5A6 IGF1R CSF2RA MMP8 AQP9 FTCD NR3C1 SLC25A18 SFRP1 ADAMTS18 SCARB2 VIM ANXA2 PPP1R12A
PLAU DLG4 CDH11 ISLR FGF5 AGER NETO1 HDAC9 LPCAT1 C2 ADCY9 GCLC SERPINB1 CLN8 CXCL10 GCGR GDF6 SLC18A3 GNAT3 INA POMGNT1 ZNF513 A1CF ADM KCNJ2
GSS PITX2 SLC32A1 MET KCNIP3 RIMS2 CRYBB3 PIF1 LHX1 CDKN1B STX4 SEMA5A CD46 OMG GUCY1B2 SPARC GUCY1A2 HJV MTERF3 CNGA4 STAT1 ST8SIA6 ESCO2 KNTC1 LIN7A
SLC30A3 UNC5B SDK2 ISLR2 XIAP HMOX2 GRIN2C KNG1 CETN2 NPHP1 CD36 UTRN PTEN JMJD6 FGF19 TPT1 KLF4 FGF9 CTSB CDR2L RERG FSCN2 HES5 UNKL PLCB4
GLB1L AMPH PTPN1 ERN1 LRP6 ONECUT2 SLC16A7 TLR3 F8 EPHB4 DLG1 PITX3 MTMR10 HLA-B PTBP3 TPST1 BCO1 LGSN FAAH PPEF1 CPLX4 ABCA1 BCL2 BCL2L11 PPP1R13B
GOT2 PNISR PCLO MDM4 TSC1 MARCKS KCNC2 NID1 GRIA3 ZNF408 CRYBA2 NOX4 DGKA CACNA2D4 GRM5 SEMA5B TNFRSF19 PLEKHA1 DCX EDN3 TRPC6 DLG3 ERF WFDC1 CAMK2G
OGFRL1 SMAP1 THRB MORN4 NLRP3 TENT5A ADCY5 MMP14 TULP3 SLC17A5 EEF2 SERPINE1 GRIN1 IGFBP2 COL2A1 PYCR1 PPARG ATP12A MFN1 EFNA3 CHD7 ATP4A BBC3 ITGAV ARL6IP1
METTL13 CD81 NOCT GABRR3 IQSEC2 ATP2B2 LOX UNC5A LAMA2 CA14 DHCR7 SLC5A8 HAMP PAX3 ANO2 HS3ST4 TUG1 NFASC MAB21L2 GEM SMO DPAGT1 HSPA1B TIMM44 EMP2
B3GALT1 VEZF1 CDH1 MRAP OTUD7A CAPN5 SKIC2 GNL3 CFAP410 ZNF644 OPN3 AQP12A PLVAP NARF PI3 AHR PRL EPB41 KIZ C1QTNF9B PROS1 RASGEF1B ELAVL3 CLDN11 ROCK2
MFGE8 PARD6A CDH7 IGFBP5 GRP COL11A1 TGFB3 ADCY6 FOXP2 SEC13 VCAN SPG7 HMX1 SDC2 KRT73 C1QTNF5 APC ACBD5 WNT3A NTN4 ADCY4 CLEC2B FOSB CACNA2D3 TSC2
SOX11 TVP23B DPT HCN4 GLS SRGN SCNN1A KRT8 NHERF1 ROBO4 GRM8 MED12L ASIC4 ATG7 PCP2 PGK1 SLC1A1 HFE SCGN RGS7BP RGS20 GLRA2 SEMA3D CBS SELP
MAP1A ADCY7 HMGN3 NPR3 BECN1 CD55 PNPLA2 NUMB SCN3A CLU NLGN2 CASP7 GLS2 ARSB PTCH2 MDK HBEGF FGFR4 HSF1 OLFML2A CABP2 SDK1 NRP2 MCAM CLDN3
NAA38 MAOA IFT52 FUS SHANK2 CCN1 HSPA5 CDH19 PTPN3 CAPNS1 ADCY10 GNB1 ANO1 COCH TMEM237 ITGA2 DPYSL5 MDH2 RDH11 ASB10 SV2A NME1 NSF CNTN4 OLIG2
TPI1 GLRA1 SLC7A11 EDNRB NAT1 MDH1 RIPK3 BMP2 PMEL G6PD RAP1GAP IRS1 SEMA6A SOX4 PIP4K2A MDM2 CFHR1 MMP3 MSRA NMNAT3 PTGDS DCT SNAP23 IGSF9 TRPM3
BEND3 ODC1 EEF1A1 OLFM2 BCO2 SORT1 TRPV1 PLEK MMP1 BICD1 NXN PLXNA1 PCDHB16 IARS1 XPOT GJA10 PPFIA3 SEMA3F SCN2A TNFRSF1B RING1 HSPD1 KCNJ16 MEIS1 ADCY3
RARA TICAM2 MSI1 RASSF3 GSTP1 ROCK1 ACKR1 FBLN5 RP9 EXOC6 NOTUM SLC18A2 HMGB1 VAMP2 PADI2 HAND2 CTNNB1 CRYGA IFT56 C1QB ENPP3 CACTIN KRT12 SLC24A5 SPRR1A
OSBP2 MAPK1 MAPK14 ATP1B2 PRDM13 GLI3 ILK TEAD1 DBH FGFR3 CRH LHX9 CD248 RGS1 DACH1 PRELP ADA FOLR1 CAPN2 SSTR2 EGFL7 ENPP1 SLC16A4 BAK1 AQP5
ATM NR3C2 GLI2 CXCR5 SAMD7 LDLR LYPD2 TERT EPHA7 EDEM1 HERPUD1 B3GALT4 PKD2 ASPN POLR2G SLC7A14 KIFC3 LMCD1 SNRNP200 PITPNA MSX1 TUBG1 PIGF CDK2 ADH5
TLR2 NFKBIA ALDH5A1 SYT2 CSPG5 RPTOR RAB3A C5AR1 TXNRD2 CST3 NEFL SOX9 JAG1 COL4A2 KLK1 AFAP1 ELOVL1 PLXNA3 KCNA1 GNRH1 CAMK4 SIX4 TACR1 GNAQ GRK2
RHOJ CYP26B1 ACO2 KHDRBS2 KIRREL3 DGKG BANF1 CLCN3 GATAD1 SGPL1 SEMA3C HAND1 SCN10A SORD SMAD3 KCNC1 PIAS3 SLC12A8 SOCS2 IGF2 SHROOM2 GNG13 COX8A FOXC1 FRZB
RAC2 CRYZ NUFIP2 UBC TPST2 EI24 CD200 CNTN1 CFHR3 ENTPD2 ERC2 LEF1 AOC3 ZFP3 ANO3 ATIC PPCS FGF13 MED4 PLXNA2 P2RX2 HTR1A PPP1CB MCM6 VIT
SARM1 EN2 OXR1 RPS27A S1PR1 CNP GPI SLC38A1 TMEM216 ALCAM GPRIN2 FAM161B AK6 POMC IL10 CTBP1 PIK3R1 CD200R1 SLC25A21 LGALS3 IQSEC3 ASIC1 PTPA SFRP5 TPP1
KRIT1 LRMDA KSR1 PLD1 IRS2 CDIPT RPS6KB1 CDH9 MAPK9 ABCC4 CLDN20 PGPEP1 ESAM TP53INP1 ROS1 JAM2 STARD3 NRBF2 ESRRB HDC LHFPL5 ADNP NPDC1 PPFIA1 MB
MAB21L1 RHOA GYG1 PDE11A SYNJ1 SLC25A33 P2RX1 GRIK4 AMIGO3 CRYGB CD274 F13B PMM2 MME SEC31B MORF4 SELE NCS1 LATS1 RPE ABLIM2 PTGDR IGF2-AS SEPTIN8 FNBP1
MEIS2 C1S ARTN ELOB SALL3 PDYN NECTIN1 OLFML3 NEUROG1 IFNB1 FABP12 DCN BTC CTSC APOBEC2 INPP5E SNU13 PLCH2 PAGE5 CLIC4 CALCR PDCD10 TFEC NTRK1 UBB
TMEM182 PAH CNMD TBK1 MAS1 NF1 CPNE8 CDKN1A SLC46A1 HTT DNM1L RGS16 FOXC2 PBX2 SON CPE ITGB1 RORA ATP2B1 NPR2 CDK10 LAMP1 PLA2G6 P2RY2 WIF1
SLC15A4 LRP2 PDE1B SGIP1 NRBP1 CDH10 METRN SHQ1 PDE10A IGFBP6 TFR2 BRWD3 APOB TJP2 GUCY1A1 LAMB4 RND1 MSX2 HRAS LMO7 MSRB2 NGEF STIM1 MYRIP ARHGEF15
MAP1LC3B CUL3 GSG1L LRRN4 F2 NR1D1 VAPA ADRA1D GPRIN3 TULP2 CYGB FAT3 CALCA TFE3 THBS4 GJB2 WFS1 CPLX1 EFS SQSTM1 RPSA SLC26A2 GFRA2 CASKIN1 ADORA2A
AMER3 STAP1 HPS1 MYCN PPP1CA TRNAU1AP TAX1BP1 KRT75 C3AR1 HCAR2 HMX3 TRPC3 HGF PPP1R17 PCDHB10 IL18 SLC24A4 GOT1 PDAP1 SRRM1 TJP3 HMGCR SLC19A1 MLANA HTR2A
LUM ZNF346 TGFBI UCHL3 LTB4R ACTR2 UCP2 GPR161 FOSL2 IL1A EYA3 CRYGC NKX2-2 VGF MYL5 ARSA ZFYVE26 ATP6V1H ADAM10 AQP6 PPP3CC CAMK2A COL11A2 TTC21B FOXD4
KIF5B MT2A ORAI1 SNCB APPL1 TIMM8A PRKCB PPP2CB ADRB1 CEP162 PAX4 GNL2 CSF2 SLC29A1 RDH13 EEF1A1P6 RABGGTA G3BP1 DGKE NR2C1 DDIT4 ADRA2A IFT38 SIX1 YAP1
ELF2 DYNLT3 PYCR2 CACNG3 HEXA ENPP2 RIT2 CDH8 BCLAF1 ACAD9 TFPT RAB12 TFPI2 TNFSF18 SLC30A7 SLC24A3 KCNH5 GPM6A CEND1 MTNR1A MEGF11 DSCAML1 BDKRB2 HYAL3 SH3BP4
SV2C ITGA1 CCND3 SHC3 NADSYN1 BDKRB1 PRKCA PREX2 IQSEC1 ELN GSTO1 NUPR1 SCRT1 DMTN ELF5 PSMB5 IRX6 MTNR1B EHF RABL2A RABL2B JAM3 MEGF10 PARG ACADM
KRT74 PROX2 ONECUT1 HNRNPR NLGN3 PRKRA ELF3 GRIN3A CNRIP1 SLC4A10 TNFSF4 STK33 SLC30A10 FKBP5 RAB3C ANAPC16 CLTC KRT71 CASP4 ERP29 CPT1C DCC IRX5 SEMG1 ZC3H11A
KRT72 KCNH6 PCDH17 FKBP4 PHYHIP CTXN1 MGARP DXO MT1A PCSK2 AQP11 ALOX15B IRF1 GCLM FBXL15 NPC1L1 GPX3 CDV3 RFTN1 CHRNA6 TRPC4 SLC6A17 CMC1 PLA2G12B NMNAT2
PRDM8 KCNQ5 PHLPP2 MED27 H3-4 ACER3 TSPAN10 DYNLL2 FDFT1 HAT1 LRRC4 ATG4B ARL4D DISP3 ROBO3 SUFU HS6ST1 RAB3B ACER2 SLC39A2 CFI CLCF1 GADD45B RBPMS2 SLC8B1
CDH20 MIR133B PSME3 RAB28 NTNG2 SLC15A3 KYAT3 TMEM11 RPL30 NMT2 MXD1 SYNRG UPK3B BIRC6 RARS1 FYCO1 HS6ST3 HPCA RPS6 ATP2B3 LYPLAL1 NLGN1 STMN4 CIITA PMM1
FCGRT BEX1 JAKMIP1 SH3PXD2B CDON PCDH18 SPATA4 ABCG8 ESCO1 SLC30A8 TNFRSF6B HADH PCDH9 TAF1L PIK3R4 TNFRSF18 TFPI PDZRN3 DNM3 CMAS GSTM2 EIF4EBP1 ABHD6 CYP2C9 UBE2E2
HERC1 PITPNM3 ROCK1P1 ABCB5 FREM3 NUDT6 ACP2 GNA14 PYDC1 FGFRL1 PPP3R2 MT4 BSX DNASE1 CHAC1 KCNA6 LMNB1 NR0B1 ARL13B ERAP2 MED14 CRTC3 ATG14 TFAP2B TNS1
RNASE2 NEUROD6 ERC1 GJB5 ADAMTS10 TMOD1 NLRP1 MRC1 SPINK2 MAP2K5 NCKAP1 KCNH8 SKAP2 GCH1 CPEB3 MIA3 KCNJ9 CCT3 NR2F1 VRK2 HCN3 CD58 VEGFD P2RX4 MYO10
CHKB SIK2 PARL PLXNB3 CDH13 FTMT RGMA ANGPTL4 UBE2E3 BPI SAR1A CORO1B CNIH2 PCDH10 DZIP1 OPLAH KCNIP4 HSPA6 HBG2 GDF11 CPNE4 PLA2G12A HERC2 WDR19 PFKFB4
AKR1D1 GTF2IRD1 CHRM4 RERE ITGB5 SERPINA3 HDGF RAB43 ARSI FLOT2 PANX2 EFNB3 HPX GYPC PITPNB ALS2 LMTK2 LHX4 RGS5 PALMD TAF1 BACE2 GCAT ATOH8 CLCN4
TMEFF2 PARD6B GPC6 ELK4 PPP6C S100A4 NKX2-1 DOK3 SOX14 MT1B ABCC3 TMOD4 FOXI2 OGA RABGAP1 PPP5C GUCY1B1 IGSF8 NEUROD2 PDE1C NME1-NME2 TFEB HSF2 FBXO11 PLXNB1
CA5A CHRNB2 TNPO1 CNTNAP1 TRPV4 C1QC DDO SIN3B MRPL49 AACS PENK DBI CLMN PTBP2 EMX1 RPH3A COL1A1 MSMO1 BNIP3 RACK1 NDUFA1 ORC3 UNC13A TNFRSF10D CD177
RTN1 PPP3CB ZKSCAN7 EML1 MIRLET7E HEXD SMTN IRX1 RPS6KA1 CALD1 EMCN NACA3P C1R HSD17B10 MIRLET7D S1PR3 CYP24A1 EMX2 ANGPTL1 NFIC LHCGR ERVW-1 NFIX NBPF1 H1-1
PFKP MYBL1 SYT17 HPSE CTHRC1 SLC30A5 LPAR4 PAOX DTNBP1 TAGLN DDX39A SUMF1 MIR26B ABCG2 C11orf40 HTN3 RARB NACA BAMBI RAB13 XRN2 PSMD1 MMP17 MAML1 STAT4
AMOT CA5B VPS39 BMP10 MIR15B LEMD3 CASP14 NPHS1 S100A1 APLNR ORM1 CHAD TENT2 ETFA SPTBN5 CLEC18A KIRREL1 STIM2 MPP3 IRX4 NRDC AFTPH TIE1 UNC13B WDR81
ARF4 KIF2A RBM39 B9D2 FAT2 IGHA2 NFIB NGDN SH3GL2 CARM1 ST3GAL2 PRKG1 NFIA GPSM1 PARVA MIRLET7B KIF16B DNAJC5B ARFGAP3 TGIF2 LEFTY2 CACNA1D CA8 PDHB PCDH7
NAGA LAMTOR2 COL13A1 FABP5 CLDN4 GIT1 POPDC1 ANKHD1 RABAC1 TNFRSF12A CSPG4 CHIA ARL2BP P2RY6 NADK TEAD4 DTNB BARHL1 CYP11B1 CTSE GATA1 LHX5 FAT4 ATF2 CDS2
DDAH2 PRKCG INPP5B ICAM2 SYNE1 DYNC2LI1 GABBR2 TFG NDUFC2 GRB7 GIPC1 SPTBN2 NXPH4 FBL CYP27B1 SMG6 TEK PDE8A ALMS1 CDC14A TAPBP STX18 STK25 CLIC6 ARG2
KCNQ4 CYP21A2 BBS12 TRPV2 CA6 SLC8A2 EFTUD2 CA7 PMP22 IHH CA12 BBS7 LYN COL9A1 HSPB8 TNNT1 BTAF1 MYO15A ANTXR1 H3C13 H3C14 H3C15 CLDN14 CDC50B PAFAH1B1
FOXF1 BASP1 PCDH1 BBS10 KLF6 EPAS1 EPB41L5 RSAD2 MAPK13 SLC16A1 SHANK1 PLBD2 APOBEC3A FIG4 ADO NELL2 PPIG DNAJC28 DUX4L4 DUX4L9 EIF4EBP3 H1-3 ENG BTRC SMAD7
MYCBP SOD3 ITGA5 TGFBR1 TMSB10 DNM1 OGN CYP46A1 VSIG4 TMPRSS6 PDGFD ARRDC3 PLA2G5 ABL2 DHX9 MARCKSL1 PIMREG PDCD1LG2 CMKLR2 ABCA13 MARS2 PXN ENGASE CRHR2 RPL11
PDHX DNAJC5 ALYREF ANLN GOT1L1 C1QTNF6 FBLL1 SRPK1 IGFBP7 GH2 SLC3A1 COL4A1 THBD AREG A1BG ETNK1 CYP2C8 MINK1 ELAVL1 LAD1 WRN ADAM23 HCFC1 POU5F1B SNED1
CA13 DLL3 ACTA1 IL13RA1 FBXL3 RTKN RGPD1 IL17RC NR1I2 COL1A2 CNN1 MTTP GPR139 OAF RGS19 SMAD5-AS1 SRF NOC2L FZD8 COL15A1 TUBB4B AP2B1 CKMT2 RAPGEF4 GNPTAB
GRIP1 STK3 SERPINA10 CIB2 PSPN MOB4 SLC5A3 NTM PPA1 MFSD8 VPS33A SNAP91 PRDM1 CFTR SLC4A4 GDF2 SUCLA2 ELF1 ASL CXCL6 ACTA2 ANXA11 PICALM GPC4 RNGTT
KLF15 MKI67 NINL APOBEC3B CTCF AP1M2 POU2F3 PDE2A MACF1 MYB AMPD3 CXCL1 UBE2K GPSM2 HNRNPDL MYL9 IFT80 RAB32 STAT5B BNIP1 MAP4K4 INTS11 RTN2 ETS1 PI15
GNRHR2 IGKV3-20 IL27 CADM2 KRT81 AP2M1 NKAP PHYH PTPRA SUCLG1 SPRY1 SIVA1 LGR4 MKKS ZIC3 FZD10 MYLK MKX CALR DNA2 FREM2 SORL1 NPTXR STAB2 FAM131C
CXADR SNW1 NTNG1 COL11A2P1 PIGB IFT172 SEMA6D SP8 ATN1 MGP RCOR1 NOTO PPP2R5C HNRNPC FRMD6 GORASP2 RAPGEF1 HOPX CASP6 ELAVL2 NKX2-5 PPP1CC SGCG ACVRL1 PRSS50
GABPB1 HDAC3 POU5F1 CDKN2D TAF12 PIP5K1C PPARA PEMT KDM6B FBXO42 ARHGAP31 FREM1 SLC12A1 STK26 TSPAN7 RPS3 HSD17B12 PLP1 AKT3 ELL ST8SIA4 BFSP2 PSMB10 MIPEP RESP18
NF2 SLC12A2 IDUA CXCL5 PPP3CA VAV3 FSHR SOX10 CD48 CNGA2 EIF2S1 NBAS RPGRIP1L TIAM1 SLCO6A1 CAPS TPBG SYN2 MAPK10 NSMAF MLEC HSD17B1 ANXA4 MBNL3 SLC22A3
ACVR1B TRO PEBP4 LCN2 BDH2 GMDS DDX47 YARS1 WNT2 HM13 SMOC1 SMPD2 ARPP21 ATRX GHR HMX2 CYP11B2 SLC36A3 FABP9 FZR1 NRG1 ADAM22 KCNE4 OXSM PFDN5
BOK AMPD2 KCNJ4 PTGFR SEMA4D STK24 PDE9A ZEB1 SHC1 COL9A3 LIMK1 TGM4 RAB1B FBXO5 F12 ENDOG PPP4C ARNT SCD SLC19A2 ANG FUCA2 S1PR2 ZMYND10 ADRB2
ASIC3 STMN2 UCN BMPR2 AQP7 TFCP2 DPYSL2 NRXN3 CASP5 TRPC5 KCNMA1 BAD FST OS9 HINT1 CSRP3 PPARD

Gene set: retina
The sensory membrane that lines the eye, is composed of several layers including one containing the rods and cones, and functions as the immediate instrument of vision by receiving the image formed by the lens and converting it into chemical and nervous signals which reach the brain by way of the optic nerve. (BRENDA Tissue and Enzyme Source Ontology, BTO_0001175)
